Organism: Mus musculus
Source: miEAA, miRTarBase mature

microRNAs (6):
- mmu-let-7b-5p
- mmu-miR-26a-5p
- mmu-miR-1897-5p
- mmu-miR-876-5p
- mmu-miR-129-5p
- mmu-miR-199a-3p

microRNA set: Homer1
